# Leukemia_Calin04_98genes

Organism: Homo sapiens
Source: GeneSigDB
Tissue: Leukemia
Study organism: Human
Platform: miRNA Array
Source paper: PMID 15284443, Table61

Table 6. microRNAs differentially expressed between the two main CLL clusters The location in minimally deleted or minimally amplified or breakpoint regions or in fragile sites is presented.
HCC  hepatocellular cancer.; AML  acute myeloid leukemia. The data are as in ref. 1. 

Genes (64):
MIR29B2 MIR125B2 MIR223 MIR132 MIR140 MIR7-3 MIR181C MIR221 MIR139 MIR187 MIR30B MIR205 MIR204 MIR24-1 MIR103A1 MIR224 MIR130A MIR32 MIR222 MIR153-2 MIR202 MIR199A1 MIR30A MIR33B MIR211
MIR144 MIR183 MIR22 MIR133A1 MIR27B MIR19B2 MIR188 MIR200A MIR103A2 MIR215 MIR10A MIR199A2 MIR100 MIR30D MIR141 MIR23B MIR217 MIR23A MIR154 MIR29C MIR203A MIR21 MIRLET7G MIR155 MIR25
MIR136 MIR27A MIR184 MIR127 MIR191 MIR17 MIR24-2 MIR134 MIR26B MIR218-2 MIR107 MIR125A MIR10B MIR19A
